# Tubulin delta family (TUBD)

Organism: Homo sapiens
Source: HGNC gene groups

The tubulin delta family has a single member, TUBD1. Delta tubulin has functions in common with epsilon tubulin but is classed as a separate subfamily. Delta and epsilon tubulin are required for triplet microtubule stability in centrioles and basal bodies. Mutations in these tubulins result in compromised triplet microtubule structures, wherein the centriole loses its ability to facilitate efficient mitosis and the basal body has a reduced ability to form cilia. Delta and epsilon tubulin can interact with each other and are posited to interact with both alpha/beta tubulin and non-tubulin proteins. Delta and epsilon tubulin have shown localization to non-centriolar structures, indicative of a potential function outside the centriole. References: PMID:10620804, PMID:33867233.

Members (1):
- TUBD1 (tubulin delta 1)

Identifier: HGNC group 3668
Parent terms: subgroup of Tubulins (TUB)
